MP_DECREASED_DN4_THYMOCYTE_NUMBER
Mus musculus, MSigDB 2026.2.Mm, Mammalian Phenotype Ontology

reduced number of thymocytes that have the cell surface marker phenotype CD4-negative, CD8-negative, CD44-negative, CD25-negative, and pre-TCR-positive.

Exact source: MP:0010136

Members (9):
Cdk6 Dclre1c Lrrc8a Pole3 Prkch Ptcra Ptprc Snrnp40 Zbtb1
